# CD4+ T cell, Aorta

Organism: Mus musculus
Source: CellMarker 2.0
Tissue: Aorta
Condition: normal

Marker genes (3):
- Cd3e (CD3 antigen, epsilon polypeptide): experiment (PMID 31988506)
- Cd4 (CD4 antigen): experiment (PMID 31988506)
- Cd8a (CD8 subunit alpha): experiment (PMID 31988506)

Cell Ontology: CL:0000624
Papers: Pro-efferocytic nanoparticles are specifically taken up by lesional macrophages and prevent atherosclerosis. Nature nanotechnology 2020 (PMID 31988506)
